# KN-62

Organism: Homo sapiens
Source: DSigDB
Evidence: ChEMBL activity

Targets (1):
- ATAD5 (ATPase family AAA domain containing 5): Potency 9200.0 nM
